Organism: Sus scrofa
Source: miEAA, miRBase Seed family mature

microRNAs (1):
ssc-miR-628-5p

microRNA set: UGCUGAC
